Organism: Homo sapiens
Source: miEAA, NPInter mature

microRNAs (9):
- hsa-miR-1272
- hsa-miR-1322
- hsa-miR-1910-5p
- hsa-miR-24-1-5p
- hsa-miR-24-2-5p
- hsa-miR-455-3p
- hsa-miR-613
- hsa-miR-647
- hsa-miR-877-3p

microRNA set: CAMSAP1
